Transcription factor: MBD6 (methyl-CpG binding domain protein 6)
Species: Homo sapiens
Database: ChEA3 tissue library, lung
Content: genes co-expressed with the factor in samples of this tissue

Co-expressed genes (300):
HDAC7, SETD1B, ATN1, FBRS, ZMIZ2, SRRM2, TMEM94, SF1, MINK1, RNF44, SH2B1, TAF1C, LENG8, STAT6, EHBP1L1, FBRSL1, PRR12, MLLT1, SNRNP70, GABBR1, ZNF316, INO80E, ARAP1, PBX2, MAN2C1,
MT-ND6, GIGYF1, TSC2, ENGASE, TNK2, KMT2B, RERE, MLLT6, FUS, NBEAL2, CPSF7, ABR, FAM193B, CIC, TUBGCP6, RGL3, MGRN1, NCOR2, PHF2, PLXNB1, KMT2D, FHOD1, NRBP2, ATXN2L, GRIPAP1,
HEXD, EML3, MYO15B, WDTC1, CTDSP1, DTX3, ACIN1, SORBS3, CSNK1D, DOT1L, MED25, CREBBP, CAMKK2, MAP3K11, CRAMP1, TMEM198B, ZBTB7B, ANAPC2, NPEPL1, CRIPAK, SRCAP, POGZ, NADK, SLC25A29, DVL3,
REXO1, RP11-206L10.2, KDM2A, RAB11FIP3, AHSA2P, HNRNPUL2, FOXP4, CNOT12, SEC16A, TNRC18, ARHGEF2, CDC42BPG, RANBP10, TOM1L2, POM121, EPS8L2, ARAP3, PNPLA7, RP11-2C24.9, PNPLA6, ALS2CL, TJAP1, MIDN, DNAJB2, TPCN1,
SKI, WDR6, SYMPK, KAT2A, CABIN1, EP400, BAG6, TYK2, CNOT3, TMEM63B, GGA3, SUPT6H, KHNYN, PPIL2, AGAP3, RXRB, ZBTB4, CIRBP, DYNLL2, ARHGEF10L, ECHDC2, MT-CO1, CEP170B, SLC12A9, RIPOR1,
ADAMTSL4, HID1, LTBP3, DDX39B, DENND4B, GAK, MKNK2, TLE5, CDK5RAP3, MZF1, BCAM, DMPK, PPP1R13B, MT-ND3, TLE2, TTLL3, TRIM8, CDK18, PHC1, NUMA1, PLXND1, SBNO2, SGSM2, ATF6B, SH3GLB2,
ZCCHC14, PLXNB2, JMJD7-PLA2G4B, SIN3B, CLASRP, MATCAP1, TAOK2, FAM156A, PABPN1, CHKB-CPT1B, TNS2, BCL2L2, VPS37C, MT-ND5, PCED1A, ZNF444, CAMTA2, DOCK6, ULK1, ZMIZ1, PABPC1L, ARHGEF11, IFT140, CLK2, GOLGA2P7,
RGL2, UBP1, CLCN7, ARHGEF17, SLC38A10, ADCY6, UPF1, IQSEC1, BAHCC1, GSE1, B4GALNT3, SYNGAP1, CTDSP2, BAZ2A, FOXO4, ARHGAP27, TRIM25, CHD3, RP5-1187M17.10, SHANK3, RAPGEF3, PACSIN2, FHIP2B, NKX2-1, RP11-1212A22.4,
MAPK8IP3, CNKSR1, ARRB2, EBF4, GOLGA8A, CHKB, NPIPA1, MAN2A2, ZNF692, KSR1, MLXIP, PPP1R12C, NPHP4, PRKACA, SYNPO, GLIS2, DAB2IP, CTSZ, CUEDC1, LMNTD2, FLYWCH1, LMTK1, HNRNPA3, TP53INP2, ARVCF,
ARID1A, CASKIN2, NHERF2, BICDL2, KDM6B, SPRED2, PPP6R2, ARHGEF1, SREBF2, MT-ND1, IRF3, SLC9A8, SAFB2, RXRA, ZNF862, TRAK1, USF2, VEGFA, MSL1, SYVN1, PRRC2B, RBPMS, VASH1, APOBR, ZSWIM8,
RP11-949J7.8, DHX38, INTS1, WASH2P, DLGAP4, EPS8L1, INPPL1, GAA, ESRP2, PAN2, PI4KA, AKAP17A, RP5-966M1.6, MARF1, CBX7, MEGF6, PCNX3, SFSWAP, ARF3, ZNF664, ZMYND15, RAPGEF1, RBM6, MAML1, CCNL2,
NOTCH1, KIFC2, RP11-274B21.4, ZDHHC11B, HSF4, RP11-958N24.1, FBXW4, PKD1P1, SAMD4B, ATXN7L3, ANO8, PTPN23, RP4-816N1.8, PLD2, AGAP6, PIK3C2B, USP19, PIGQ, CHMP4B, CHAD, RUSF1, CYB561, TMEM74B, NXF1, ADCY4
